Transcription factor: ZNF474 (zinc finger protein 474)
Species: Homo sapiens
Database: ChEA3 tissue library, circulatory
Content: genes co-expressed with the factor in samples of this tissue

Co-expressed genes (300):
TNFRSF12A, ZNF239, MANBAL, PEX7, CDKN2A, RP11-403F21.4, ASPHD1, PMM1, VPS25, KCTD5, MLF2, PIP4K2C, SRM, RASSF1, CTPS1, PPME1, TBC1D10A, SYDE1, TFE3, YARS1, DERL1, ASCC2, CDK20, TPM2, GPR156,
COPS7A, SH3BP1, ATIC, PLEKHN1, SDC4, STBD1, FOXL1, RP11-453E17.3, SLC52A2, FBXO41, TLCD1, WDR88, RAB34, TRMT61A, ITM2C, DCAF4, GUCA1B, HABP4, TMEM198, DRAP1, MFSD12, TM6SF2, EPS8L2, VAX2, CCDC9,
SHBG, ZSCAN12P1, YKT6, CCDC192, BRSK1, SH2D5, PERM1, ORMDL3, ATP6V1E1, TPD52L2, NCDN, FOXD1, TADA3, CHPF, CCDC184, UBE2Z, YRDC, PITX3, WSB2, GMPPA, YBEY, PPIF, C11orf24, PSMD8, EMC7,
QSOX2, SLC7A5, ENTR1, NUPR2, CTD-2616J11.11, UFSP1, NECAP1, NOL6, SWI5, KRT87P, PCGF1, AKIRIN1, LARP6, PRKCD, PIK3R2, METRN, ATG101, EARS2, AMPD2, ALG3, ATXN10, COTL1, RP11-29H23.5, RP11-173M1.5, FAM86C1P,
SACK1G, KRT8P12, B3GAT3, TMEM222, CCL27, TRIM11, POLDIP2, EMP3, B4GALNT1, SLC3A2, C1orf53, RPS15AP36, NOX1, UPK2, SRPRA, RRP9, POLR3H, SLC35H1, IRX5, SACK1H, NME2, KTI12, UTP4, WDR45B, GGT7,
ADGRB2, CLCF1, GRIN1, NCLN, DNPEP, ACOT2, LRRC42, PEX19, C1orf122, ACOT7, PFN1, NTMT1, MAGEE1, LRRC23, KCTD11, HMBS, P3H2, FSTL3, NENF, PCBP4, HDDC2, TATDN2, PI4K2A, MAPRE3, APC2,
CBR1, UROS, SNX11, DDX41, GARIN1B, MPP2, PRKAG1, SLC35C1, SNX24, SNX7, ASB1, DOHH, HPX, MYDGF, SCARF2, AMIGO2, RP11-730A19.9, MED27, B4GALT2, NOC2L, ENDOU, GPR39, REN, MICAL2, CMTM4,
GDI1, PPDPF, CAP1, STYXL1, ARHGAP1, AK8, TTC7A, ERLEC1P1, JOSD2, FAM174A, LY6E, STAC3, KLF16, SRXN1, EMD, UBE2FP1, HM13, POFUT1, KRT10-AS1, ACOT1, MAP2K3, APOM, GARS1, TUBB2A, CAMK2N2,
TAF9P3, IGSF8, SLC35B2, RP11-119D9.4, INHBC, RP11-763B22.3, TRIM61, HDAC3, MAFK, MIEF1, SNX8, KDELR3, RIIAD1, PARP3, PADI1, CFAP410, SSH3, DDN, IMP4, COPZ2, FNDC7, FKBP10, PRPS1, ZNF408, HSF2BP,
SCYL1, NAB2, TRAF3, TXNDC11, IL17B, RPS6KA4, FXR2, ABHD12, SEC23B, LRRC8E, BEST4, SIGMAR1, TMED9, SLC66A1, SERINC2, SYCE3, S100A11, ALG1, ZDHHC4, SCAMP3, TAGLN, RMDN3, GCSH, RUSC2, SPDYE17,
PMM2, SLC61A1, OSCP1, AC241585.1, FAM90A2P, AIFM2, PDXK, RP11-598D12.4, ITPA, APLP1, MDH2, CHLSN, YIF1A, AC004967.7, S100A5, SPDYE12, FERMT1, MARS1, NR1D1, ZNF777, ARID3C, RHPN2, CNPPD1, EOLA2, CCNQ,
USB1, RP11-2C24.5, NSUN5, SLC25A22, KCNE5, RP11-403I13.10, CTC-459F4.6, HMGN4, PLAC8L1, CARS1, NSUN2, LIF, AKT1S1, POFUT2, PIP5K1A, CYB5R1, PES1, RBAK-RBAKDN, TFG, SURF1, PORCN, STUB1, PAM16, KNDC1, NIT2
